Organism: Rattus norvegicus
Source: Gene Ontology annotations
Aspect: biological process
Evidence codes: IDA direct assay

Genes annotated directly (1):
- Midn (midnolin): acts upstream of or within, IDA PMID:24187134

GO term: negative regulation of glucokinase activity
Any process that stops, prevents, or reduces the frequency, rate or extent of glucokinase activity, the catalysis of the transfer of a phosphate group, usually from ATP, to a glucose molecule.
Identifier: GO:0033132
Synonyms: down regulation of glucokinase activity; down-regulation of glucokinase activity; downregulation of glucokinase activity
Parent terms: is a negative regulation of kinase activity
